# acute intermittent porphyria

Organism: Mus musculus
Source: Rat Genome Database disease ontology annotations
Evidence codes: IAGP association of genotype and phenotype; IMP mutant phenotype; ISO sequence orthology

An autosomal dominant porphyria that is due to a deficiency of HYDROXYMETHYLBILANE SYNTHASE in the LIVER, the third enzyme in the 8-enzyme biosynthetic pathway of HEME. Clinical features are recurrent and life-threatening neurologic disturbances, ABDOMINAL PAIN, and elevated level of AMINOLEVULINIC ACID and PORPHOBILINOGEN in the urine.

Genes annotated directly (5):
- Abcb6 (ATP-binding cassette, sub-family B member 6): ISO from ClinVar PMID:25741868
- Aco2 (aconitase 2, mitochondrial): ISO from ClinVar PMID:25741868
- Alas2 (aminolevulinic acid synthase 2, erythroid): ISO PMID:23650938
- Hmbs (hydroxymethylbilane synthase): IAGP from MouseDO; IMP PMID:26071363; IMP PMID:8563760; 17 more | severity, IMP PMID:30615115 | susceptibility, ISO PMID:9523350 | treatment, ISO PMID:28990424; ISO PMID:30297912
- Ppox (protoporphyrinogen oxidase): IAGP PMID:11929050

Identifier: DOID:3890
Synonyms: acute intermittent porphyrias; AIP; AIP - acute intermittent porphyria; hydroxymethylbilane synthase deficiency; PBGD deficiencies; PBGD Deficiency
Parent terms: is a acute porphyria; is a Hepatic Porphyrias
Child terms with annotated genes: Acute Intermittent Porphyria, Nonerythroid Variant (1)
